# METOCLOPRAMIDE HYDROCHLORIDE

Organism: Homo sapiens
Source: DGIdb

Targets (14):
- G6PD (glucose-6-phosphate dehydrogenase): FDA, PharmGKB
- IL2 (interleukin 2): NCI
- CYP2D6 (cytochrome P450 family 2 subfamily D member 6 (gene/pseudogene)): FDA
- CYB5R1 (cytochrome b5 reductase 1): PharmGKB
- DRD2 (dopamine receptor D2): inhibitor; ChEMBL, TEND, TTD, TdgClinicalTrial
- RPS19 (ribosomal protein S19): NCI
- CYB5R2 (cytochrome b5 reductase 2): PharmGKB
- HTR4 (5-hydroxytryptamine receptor 4): agonist; ChEMBL
- HTR3A (5-hydroxytryptamine receptor 3A): inhibitor; ChEMBL
- CYP1A2 (cytochrome P450 family 1 subfamily A member 2): NCI
- CYB5R3 (cytochrome b5 reductase 3): PharmGKB
- CYP11B2 (cytochrome P450 family 11 subfamily B member 2): NCI
- CHRM1 (cholinergic receptor muscarinic 1): TdgClinicalTrial
- CYB5R4 (cytochrome b5 reductase 4): PharmGKB
